# cytokine

Organism: Homo sapiens
Source: Harmonizome dataset GeneRIF Biological Term Annotations
Set type: biological term
Association: gene-biological term associations from literature-supported statements describing functions of genes
Measurement: association by literature curation

Genes (711):
NFATC1, LAT, DEFB4A, DGKZ, SKP2, NOD2, SNAI2, CTNNB1, CDKN1A, SOCS1, MAPK8, FCRL4, TACR1, DHX15, FLT3LG, GZMA, RETN, PBX1, SEMA7A, NOTCH2, ADORA2A, IL31, ANXA2, IFNL3, PKD2,
IL27RA, PECAM1, LITAF, TNFRSF14, ENTPD1, MIR301A, ITGA4, EBI3, PTPRZ1, EGFR, IL37, KLRK1, FUCA2, IFNB1, DPP4, GDF5, HSPA4, MAP2K7, TCF7, ALOX12, F2R, TSLP, ZNF580, TGFB1, NOTCH1,
GALC, PDGFRA, DNMT1, ERAP2, S1PR2, PTS, PAPPA, CD160, PDGFB, BTLA, PIM3, PLG, IL12A, GZMB, KITLG, IL1A, SERPINA1, IL9, TNFAIP3, SLPI, HCK, NR3C1, NLRP3, IL2, CIITA,
TGM2, CD177, CLEC12A, TNFRSF11B, KPNA1, CCR1, TNFRSF18, KPNA6, CCL3, PTGIS, PAEP, DDT, MUC1, CD36, IL1B, MCAM, IFI16, CLEC4A, LIF, IRF3, MIR19A, BDNF, MMP9, PRF1, LIFR,
BMP4, TICAM1, RELA, F3, SMAD7, NCAM1, PRLR, CA2, ATF2, SLC7A5, CCL17, NOD1, PLEKHO1, AREG, HLA-DRB4, RUNX2, CEBPD, F11R, VDR, PTPN6, HLA-DPB1, USP8, PTPN11, TRPA1, SFRP5,
SOCS2, PIM2, TERT, PDE7A, CYTL1, ANXA1, TLR4, TREM2, FAS, ARHGEF1, IKBKB, CXCL12, IGF1, TGFBR1, CD163, PIBF1, RARA, LBP, ASAP2, IL13, MIR203A, LILRB1, ABCB1, CLCF1, CD4,
CYP19A1, MAP3K8, SAA1, AHR, LILRA2, OSM, HAVCR2, LGALS9, IL17A, CYP3A4, CD1D, HSPA1B, MIR146A, TMBIM6, IL4I1, CCL20, SPDEF, CXCL9, TGFB1I1, ALK, IL26, C3, IL23R, CTF1, FCGR3A,
HLA-DRB1, PHF11, TAB2, MST1R, S100A7, TLR10, TNFSF13B, IRAK1, CXCR4, FADD, SLC2A1, CD40LG, CD14, MAP2K4, CSF3, SIGLEC9, RXRA, CASP8, RARG, ADIPOQ, EGF, MAP2K6, DDAH2, LCK, IL17F,
NCR3LG1, APOBEC3G, NR1H3, FOS, HSD11B1, TREM1, NOS1, CARD11, MPO, MGP, PIK3CA, TBX21, MAML1, CD6, CTLA4, THBS1, KIT, HRAS, SFTPC, GPR65, TNF, RYR1, APOA4, CSF2, IL5,
SATB2, NPPB, IL17C, SRC, LPAR3, TNFRSF12A, ADGRE5, ROCK1, OTUD6B, MIR21, GJB1, TNFRSF9, PRKCQ, IL7, ACTN4, MAVS, MIR23B, ID3, CCL22, CRH, IDO1, SIRT6, MRC1, STIM1, CCL19,
NFKB1, PRTN3, S100A9, IFI35, RPS3, INS, FIP1L1, CXCR3, NFAM1, SLAMF6, GLP1R, BBC3, IFNW1, IL2RB, FOXF1, HLA-DQB1, ICOSLG, IL10, TEAD1, FOXP4, IL6ST, TIGIT, TRIB3, ZAP70, PRKCE,
PSMC5, HNF1B, TRIM21, GKN1, CCR4, JAK2, IL4, GCG, IFNLR1, IL32, ZMYM2, NR5A2, P2RY11, CHGA, BRAP, GHRL, NOS2, JAK3, GSK3B, CAMP, IL36A, LTBR, MAP2K3, CD47, IL19,
ATP6V0A2, CXCL14, S100B, PIM1, PRMT5, IFNL1, IRGM, UCP2, LRPAP1, ROBO4, NSD2, ACSL1, NR1I2, PTPN22, SCNN1A, RACK1, STAT1, LEP, PIN1, GHR, MPL, IL1R2, SOD1, S100A8, TNFRSF25,
PPARD, CCL2, KRAS, STAT5B, TUFM, CCL8, SMARCA4, TNFSF11, IL6R, LCN2, CASP12, CXCL10, HMOX1, CX3CR1, SKAP1, LRRFIP2, ABCA1, TXN, LTA, CD274, TRA, MIR124-1, NR1I3, CASR, IL23A,
NQO1, TMEM102, CXCR5, FGF2, IL2RA, PPM1D, IFNK, ABCB5, SH2D1B, HGF, TOP2B, FCER2, STAT5A, GDF15, IL21, CCL5, SQSTM1, CCR7, SCN9A, CD244, CCR2, F2RL1, EDN1, TXNDC5, CACNA1C,
HDAC1, THNSL2, CD34, ADORA3, GFER, ATF3, MIR155, VEGFA, IL36G, PTGDR2, CCL26, CD70, KLRB1, NOX5, NR1H2, SPP1, MGAT5, NEWENTRY, VSIG4, SREBF1, HLA-E, IRAK3, TNFSF9, MYD88, IL12RB1,
RIPK2, CXCL8, TBXA2R, CCL7, IL25, PDCD1LG2, SHH, SIRT1, CASP1, SCGB3A2, ALOX15, PTK6, APOA1, TLR9, S1PR1, LTB, TLR1, SLC3A2, LRRC4, MFAP5, CXCL5, BAG1, CD86, TNFRSF8, PIK3CD,
SOCS3, IL17RD, ICOS, IL3, NLK, IL11, ANGPT2, STAT4, FLT3, HSPB1, PENK, CNTF, IL6, BMP7, FASLG, SMPD2, IL7R, TP53, RARB, NOX1, JAK1, TRPM4, B3GAT1, CXCR6, TRPV1,
CNR2, DUSP1, TNFSF14, STAT6, STAT3, DBNL, GH1, JUNB, DDIT3, P2RX7, KCNJ10, NMI, HMGB1, IL10RA, CASP4, CRIP2, NR1H4, CCL13, IL33, MAPK1, IFNA1, PSD, IL13RA1, MUC2, NR2C2,
SRA1, HDAC6, SHC1, PARP1, CD48, ITGB1, TNFRSF1A, APP, RBM4, ATG5, SYK, PTPRC, CRP, SFTPA1, SELL, CHRNA7, OAS1, IL12B, ITPK1, CHUK, IL15, HLA-DRA, TGFA, IRF5, THBD,
FLG, OSMR, PDCD1, C4B, LTB4R2, BCL2A1, RASGRP1, FCGR2A, HAMP, MIRLET7A1, PTGS2, PRL, CISH, TAB3, TRAF6, IL4R, NLRX1, HRH1, ICAM1, LAG3, PROM1, IL20, ACACB, CCR10, TRAF1,
VCP, LMNA, SAFB, CD28, ERAP1, SELP, MAP2K2, LTF, PYCARD, PRKCB, NCR3, NDRG2, KLF2, ORAI1, MIR205, CYP27A1, HRES2, BCL3, CST3, CD19, LPAR1, MAPKAPK2, SLIT2, IL11RA, CCL11,
ITGB7, IL31RA, IFIH1, MYO6, CD46, PPARG, GPI, NAMPT, HIF1A, PDGFA, XDH, MAPK14, TRIM5, TEK, LY96, MS4A2, GNAQ, USF1, CD80, HSPA1L, LIPG, GATA3, IL34, GDF11, IL18,
MIR141, MIR449B, MMP1, FCGR2B, PRKCA, TNIP3, PIK3CG, CD8A, FGL2, CXCR1, ATF4, C5AR1, ADA, TLR3, NLRP7, HPSE, SGK1, ACE, JUN, CYTIP, CXCL1, TLR7, HDAC9, PPP2R1A, RCAN1,
CCR9, CD209, EIF2AK2, DLK1, TGFB3, IFNA2, MX1, PF4, FGFR1, TLR2, F10, IFNG, SOCS5, CCL27, NGFR, ZBED3, MAFB, HRH4, SOD2, PTGS1, ITGA1, MIF, CRLF2, AIMP1, CFTR,
TLR6, CD1C, DEFB103B, ELAVL1, PTGDS, RIGI, IL2RG, RORC, KCNK5, KRT7, MAPK3, LPL, TNFRSF10A, REG1A, CSN1S1, HSPA5, ESR1, FOXP3, C4A, TGFB2, CD276, IL27, IL1RN, MIR144, SARNP,
MBL2, NDUFA2, IL24, SELENOS, BCL2L11, LEPR, VIP, EP300, CD44, CEBPB, ELF2, PTN, IL16, CALCOCO2, RHOA, BMX, GAS6, LRRC70, CCR5, PTPN1, HLA-G, TWIST1, HSPD1, CFH, PML,
NFATC2, OPTN, DGKA, LGALS1, CD40, OPRL1, NCR1, PRG2, IL1R1, TLR5, AKT1, NLRP12, YARS1, TNC, RNF41, ADM, REL, IL22, CTSD, FUCA1, TNFSF12, OXT, TNFSF10, ELANE, IL33R,
SELE, TLR8, AXL, AGER, ATG16L1, S100A4, NGF, ETS2, ZBP1, RUNX1, HTR2A
